# UGGGCUG

Organism: Gallus gallus
Source: miEAA, miRBase Seed family mature

microRNAs (2):
gga-miR-12238-3p, gga-miR-1668-5p
